Organism: Homo sapiens
Source: Harmonizome dataset DISEASES Text-mining Gene-Disease Association Evidence Scores
Set type: disease
Association: gene-disease associations from automated text-mining of biomedical literature
Measurement: association by text-mining

Genes (16):
- COL17A1 (collagen type XVII alpha 1 chain)
- HLA-DRB1 (major histocompatibility complex, class II, DR beta 1)
- CFP (complement factor properdin)
- MYL4 (myosin light chain 4)
- CD79A (CD79a molecule)
- GOSR2 (golgi SNAP receptor complex member 2)
- C4A (complement C4A (Chido/Rodgers blood group))
- RNASE3 (ribonuclease A family member 3)
- LAMC2 (laminin subunit gamma 2)
- LAMA3 (laminin subunit alpha 3)
- RNASE2 (ribonuclease A family member 2)
- HLA-DRB5 (major histocompatibility complex, class II, DR beta 5)
- HLA-G (major histocompatibility complex, class I, G)
- HLA-DRB4 (major histocompatibility complex, class II, DR beta 4)
- COL7A1 (collagen type VII alpha 1 chain)
- POMC (proopiomelanocortin)

Gene set: herpes gestationis
